GO term: cell junction maintenance
Species: Homo sapiens
Database: Gene Ontology annotations
Description: The organization process that preserves a cell junction in a stable functional or structural state. A cell junction is a specialized region of connection between two cells or between a cell and the extracellular matrix.
Identifier: GO:0034331
Parent terms: is a cell junction organization; is a cellular component maintenance
Child terms with annotated genes: cell-cell junction maintenance (22); maintenance of synapse structure (38)
Aspect: biological process
Evidence codes: IEA electronic annotation; ISS sequence or structural similarity

Genes annotated directly (2):
- CLDN1 (claudin 1): involved in, ISS; IEA
- CLDN3 (claudin 3): involved in, ISS; IEA

Further genes annotated to more specific terms (59):
AFDN, APPL1, ARF6, BSN, C1QL1, C1QL2, C1QL3, C1QL4, C1QTNF3, CADM1, CAMSAP3, CBLN1, CBLN2, CBLN3, CBLN4, CD177, CNTNAP1, CSF1R, CSMD2, DCTN1, DLG1, DLG2, DLG3, DLG4, DSC1,
DSP, ERC1, ERC2, F2R, F2RL1, FERMT2, GIT1, GRN, INAVA, ITGB3, KIFC3, KIRREL1, MTSS1, NLGN2, OPHN1, PARD6A, PCLO, PKP1, PLEKHA7, PLXNA4, PPFIA2, PRICKLE1, PRTN3, RAPSN, RIMS1,
RIMS2, RIMS3, SDF4, SHANK1, SORT1, SYNGAP1, TANC2, TJP1, WHRN
